Organism: Rattus norvegicus
Source: Gene Ontology annotations
Aspect: biological process
Evidence codes: IEA electronic annotation; ISO sequence orthology

Genes annotated directly (1):
- Sftpc (surfactant protein C): involved in, IEA

Genes annotated directly: acts upstream of or within, ISO (20):
Hoxa5, Dach1, Tlx3, Chrna4, Edn1, Mecp2, Ndn, Traf4, Mafb, Chst11, Ednra, Mapk8ip3, Man2a1, Man1a2, Ccbe1, Fut8, Tas2r108, Flt4, Pbx3, Ndst1

Further genes annotated to more specific terms (37):
- Spef2 (sperm flagellar and cilia associated 2)
- Fkrp (fukutin related protein)
- Ddit3 (DNA-damage inducible transcript 3)
- Hipk2 (homeodomain interacting protein kinase 2)
- Tnnc1 (troponin C1, slow skeletal and cardiac type)
- Selenon (selenoprotein N)
- Ywhaz (tyrosine 3-monooxygenase/tryptophan 5-monooxygenase activation protein, zeta)
- Jag2 (jagged canonical Notch ligand 2)
- Hps1 (HPS1, biogenesis of lysosomal organelles complex 3 subunit 1)
- Cfap221 (cilia and flagella associated protein 221)
- Vangl1 (VANGL planar cell polarity protein 1)
- Cfap54 (cilia and flagella associated protein 54)
- Ap3b1 (adaptor related protein complex 3 subunit beta 1)
- Spag16 (sperm associated antigen 16)
- Gaa (alpha glucosidase)
- Adam29 (ADAM metallopeptidase domain 29)
- Ecel1 (endothelin converting enzyme-like 1)
- Adh5 (alcohol dehydrogenase 5 (class III), chi polypeptide)
- Dnah9 (dynein, axonemal, heavy chain 9)
- Bloc1s6 (biogenesis of lysosomal organelles complex 1 subunit 6)
- Adrb2 (adrenoceptor beta 2)
- Cfap43 (cilia and flagella associated protein 43)
- Odad4 (outer dynein arm docking complex subunit 4)
- Spag6l (sperm associated antigen 6-like)
- Kdm6a (lysine demethylase 6A)
- Ndufs4 (NADH:ubiquinone oxidoreductase subunit S4)
- Stk40 (serine/threonine kinase 40)
- Ttll1 (TTL family tubulin polyglutamylase complex subunit L1)
- Hmga1 (high mobility group AT-hook 1)
- Tcf15 (transcription factor 15)
- Nek10 (NIMA-related kinase 10)
- Stard7 (StAR-related lipid transfer domain containing 7)
- Col6a1 (collagen type VI alpha 1 chain)
- Rab3a (RAB3A, member RAS oncogene family)
- Dcaf11 (DDB1 and CUL4 associated factor 11)
- Ccdc88c (coiled-coil and HOOK domain protein 88C)
- Zfand5 (zinc finger AN1-type containing 5)

GO term: respiratory gaseous exchange by respiratory system
The process of gaseous exchange between an organism and its environment. In plants, microorganisms, and many small animals, air or water makes direct contact with the organism's cells or tissue fluids, and the processes of diffusion supply the organism with dioxygen (O2) and remove carbon dioxide (CO2). In larger animals the efficiency of gaseous exchange is improved by specialized respiratory organs, such as lungs and gills, which are ventilated by breathing mechanisms.
Identifier: GO:0007585
Parent terms: is a multicellular organismal process
Child terms with annotated genes: respiratory system process (41)
